GO term: NAD+ biosynthetic process via the salvage pathway
Species: Arabidopsis thaliana
Database: Gene Ontology annotations
Description: The chemical reactions and pathways resulting in the formation of nicotinamide-adenine dinucleotide (NAD+) from vitamin B3 derivatives (including nicotinic acid (NA) and nicotinamide (NAM)), beta-nicotinamide D-ribonucleotide (NMN), nicotinamide riboside (NR) or nicotinate riboside (NAR), without de novo synthesis.
Identifier: GO:0034355
Synonyms: NAD biosynthetic process via the salvage pathway; NAD salvage; NAD salvage pathway
Parent terms: is a NAD+ biosynthetic process; is a pyridine nucleotide salvage; is a purine nucleotide salvage
Aspect: biological process
Evidence codes: IBA biological aspect of ancestor

Genes annotated directly (3):
- NAPRT1 (nicotinate phosphoribosyltransferase 1): involved in, IBA
- NAPRT2 (nicotinate phosphoribosyltransferase 2): involved in, IBA
- NMNAT (nicotinate/nicotinamide mononucleotide adenyltransferase): involved in, IBA
